Transcription factor: FOXJ3 (forkhead box J3)
Species: Homo sapiens
Database: ChEA3 tissue library, muscle
Content: genes co-expressed with the factor in samples of this tissue

Co-expressed genes (300):
KIF1B, FXR1, MSL2, RMND5A, KPNA4, OTUD4, RCOR3, AC013461.1, RBM24, UBR3, REV1, PPM1A, TXLNB, DDI2, CEP68, RBFOX1, PPP2R3A, CPEB3, CLASP1, SIX4, PM20D2, USP13, SLC7A2, MTMR10, MYPN,
SOS2, CUL3, PYGO1, CLPX, GCFC2, ZBTB44, NEU3, TMCC1, MTUS1, USP25, NR3C2, LARP4B, MYOM2, DTNA, GPBP1L1, USP24, PRKAA2, GHR, CLASP2, BICRAL, KIAA0232, CIPC, DPP8, ATP1A2, VWA8,
USO1, RPS6KA3, CCSER2, RRAGD, ZNF33A, NR1D2, LRPPRC, UBE2G1, ZYG11B, FBXO34, CNOT4, SP4, UBE3A, SAR1B, LMOD3, KLHL31, PDE7A, SOX6, LIMCH1, RPRD1B, KLHL41, SFMBT1, PDLIM3, MYBPC1, TAPT1,
C1orf21, APPL1, TUT4, FOXN3, RNF144B, MED14, NAA30, PCM1, NDUFS1, KPNA1, GPHN, ZNF41, DYRK1A, TNKS2, CECR2, EGLN1, AFF1, TDRD3, SATB1, LMOD2, QKI, SMAD4, SLC49A4, USP38, VAPB,
EYA4, KBTBD2, EXOC6, SLAIN2, PATJ, ANO5, TP63, TBX15, CLCN4, MYOT, BCL2, PDE4DIP, ENAM, SESN1, TMEM170B, PPP1R3A, KAT2B, HSF2, VEZF1, TBC1D4, AMY2B, FHIP1A, FSD2, TMEM38B, ESR1,
GUF1, FBXO40, PLCL2, TRDN, ADCY2, ANKRD39, UBN2, LRRC2, ZFP3, ATG14, KPNA3, CUL4A, AGO4, ASB11, CMYA5, RPRD2, USF3, ASB8, PPARA, TMLHE, DAPK2, MPP7, ASB4, HIPK3, SRL,
CACNA1S, CAB39, AMPD1, CNBP, RC3H1, MRPS30, PKIA, EGF, RORA, STARD7, CUL5, PALMD, ZFYVE9, JPH1, SVIL, BKGD, ELF2, THRB, FBXW7, RAB21, BOLL, MYLIP, RAF1, FEM1C, MARCHF6,
FBXL17, EPM2A, AGL, CFL2, DENND2C, CAP2, RALGAPA2, ATE1, RASGRP3, KIAA0408, NUDT3, PCBD2, ATP8A1, KBTBD12, MEF2C, USP47, SLC8A3, FEM1A, ARMC8, RBM33, NAA50, PLA2G4C, ART3, FAN1, WWP1,
USP7, MLIP, PSME4, PAIP2B, HECTD1, SPPL2A, ITGB6, ZXDC, PFKM, NCOA1, CLIP1, SLC16A10, RABEP1, LONRF2, PLCL1, PRKCQ, PHTF2, ADRB2, PTPN4, ZCCHC2, PPP1R3B, RFX7, DIS3L, LRRC39, PRKAR2A,
ENPP4, AKAP6, ZNF507, ZBTB18, PCMTD1, ASB14, SSH2, RP11-213G2.3, RPP14, BRD10, KCNQ5, CEP85, MBNL1, CASQ1, PTGR3, GPD1L, BEST3, BTBD1, PRKAB2, NHLRC2, PPM1L, SNX27, MRTFB, FYTTD1, PHKB,
NEB, CSDE1, PPM1B, ATOSA, XK, CA3, SLC20A2, PRDM10, FAF1, MTMR3, MAP4, TSPAN7, CH17-472G23.4, ABCA5, PER3, DCAF8, FAM13C, CASTOR3P, DTWD2, COBL, LGALSL, SGCG, CLIC5, PPP6C, ASB15,
PDE4D, KLHL24, ANKRD40, UTP11, GPATCH8, CRY2, CAVIN4, OSBPL11, VEZT, ZC3H6, CRKL, KLHL8, UBR2, SLCO5A1, B3GALNT2, MTPAP, KLHDC10, HLF, HSDL2, EPHB1, RP11-766F14.2, PIK3CB, NRAP, ECPAS, DNAJC16
